GO term: actin nucleation
Species: Sus scrofa
Database: Gene Ontology annotations
Description: The initial step in the formation of an actin filament, in which actin monomers combine to form a new filament. Nucleation is slow relative to the subsequent addition of more monomers to extend the filament.
Identifier: GO:0045010
Synonyms: actin filament nucleation
Parent terms: is a actin filament organization
Child terms with annotated genes: Arp2/3 complex-mediated actin nucleation (14); 'de novo' actin filament nucleation (1)
Aspect: biological process
Evidence codes: IEA electronic annotation

Genes annotated directly: involved in, IEA (6):
- FMN1 (formin 1)
- FRMD4B (FERM domain containing 4B)
- LMOD1 (leiomodin 1)
- LMOD2 (leiomodin 2)
- SPIRE1 (spire type actin nucleation factor 1)
- SPIRE2 (spire type actin nucleation factor 2)

Further genes annotated to more specific terms (14):
WIPF3 WHAMM WASHC1 IQGAP2 ARPC5 ARPC1A ARPC1B JMY ARPC5L ARPC3 ACTR2 TRIM27 ACTR3 ARPC2
